# immunodeficiency 36 with lymphoproliferation

Organism: Homo sapiens
Source: GenCC gene-disease validity submissions

Genes (1):
- PIK3R1 (phosphoinositide-3-kinase regulatory subunit 1): definitive (autosomal dominant, Ambry Genetics); strong (autosomal dominant, Labcorp Genetics (formerly Invitae)) PMID:22351933 PMID:25133428; supportive (autosomal dominant, Orphanet) PMID:25133428

Identifier: MONDO:0014453
